Organism: Rattus norvegicus
Source: miRDB v6.0
Method: targets predicted by MirTarget, scored from 50 to 100; a score above 80 is most likely real

Predicted targets, score 80 to 90 (42):
Arpp21, Bcap31, Best1, Bin1, Bri3bp, Cacul1, Cd24, Clic6, Cxcl11, Dcaf5, Dmp1, Dvl1, Dzip1l, Elk1, Fgfr2, Gask1b, Gins2, Hccs, Il22ra2, Islr, Jade1, M6pr, Mark4, Ms4a6bl1, Myrf,
Odam, Oprk1, Pcsk5, Pdcd6ip, Pik3ca, Pkp2, Plpp6, Prc1, Rps6kc1, Rxrg, Sectm1a, Slc4a10, Sypl2, Tmed4, Tmtc3, Zc4h2, Zfp637

Predicted targets, score 90 to 100 (17):
- Ankrd34c (ankyrin repeat domain 34C)
- Arhgap21 (Rho GTPase activating protein 21)
- Cabp5 (calcium binding protein 5)
- Col1a1 (collagen type I alpha 1 chain)
- Elavl3 (ELAV like RNA binding protein 3)
- Fam222b (family with sequence similarity 222, member B)
- Gdf11 (growth differentiation factor 11)
- Lgals5 (galectin 5)
- Lgals9 (galectin 9)
- Lipt1 (lipoyltransferase 1)
- Luc7l3 (LUC7 pre-mRNA splicing factor like 3)
- Ppp1r3b (protein phosphatase 1, regulatory subunit 3B)
- Sec61a2 (SEC61 translocon subunit alpha 2)
- Stag3 (STAG3 cohesin complex component)
- Timm10b (translocase of inner mitochondrial membrane 10B)
- Zfhx4 (zinc finger homeobox 4)
- Zfp39 (zinc finger protein 39)

Transcript models since retired from RefSeq, score 80 or more (1):
NM_001106466

microRNA: rno-miR-450b-3p
